Organism: Homo sapiens
Source: GenCC gene-disease validity submissions

Genes (1):
- NPRL2 (NPR2 like, GATOR1 complex subunit): moderate (autosomal dominant, Ambry Genetics); strong (autosomal dominant, Labcorp Genetics (formerly Invitae)) PMID:26166573 PMID:26505888; strong (autosomal dominant, PanelApp Australia) PMID:26505888 PMID:27173016; strong (autosomal dominant, G2P) PMID:26505888 PMID:27173016

Disease: epilepsy, familial focal, with variable foci 2
Identifier: MONDO:0014924
